Organism: Homo sapiens
Source: Harmonizome dataset InterPro Predicted Protein Domain Annotations
Set type: protein domain
Association: protein-protein domain associations by sequence similarity to domain signatures
Measurement: association by computational motif search

Genes (20):
PPIAL4D, PPIAL4A, PPIH, PPIB, PPIC, PPIF, PPIAL4G, PPIL2, PPIE, PPIA, PPIL3, PPIL4, NKTR, PPWD1, PPIL6, CWC27, RANBP2, PPIL1, PPIG, PPID

Gene list: Cyclophilin-type peptidyl-prolyl cis-trans isomerase domain
Link: https://www.ebi.ac.uk/interpro/entry/IPR002130
